# Vascular Endothelial Cell Activation by Blood Coagulation Factors

Organism: Homo sapiens
Source: Enrichr library Elsevier Pathway Collection
Set type: genes taking part in a curated pathway
Resource: http://www.transgene.ru/disease-pathways/

Genes (57):
- AKT1 (AKT serine/threonine kinase 1)
- BDKRB2 (bradykinin receptor B2)
- CCL2 (C-C motif chemokine ligand 2)
- CCN1 (cellular communication network factor 1)
- CCN2 (cellular communication network factor 2)
- CDH5 (cadherin 5)
- CXCL2 (C-X-C motif chemokine ligand 2)
- CXCL8 (C-X-C motif chemokine ligand 8)
- F10 (coagulation factor X)
- F2 (coagulation factor II, thrombin)
- F2R (coagulation factor II thrombin receptor)
- F2RL1 (F2R like trypsin receptor 1)
- F2RL2 (coagulation factor II thrombin receptor like 2)
- F2RL3 (F2R like thrombin or trypsin receptor 3)
- F7 (coagulation factor VII)
- FOS (Fos proto-oncogene, AP-1 transcription factor subunit)
- GNA11 (G protein subunit alpha 11)
- GNA15 (G protein subunit alpha 15)
- GNAQ (G protein subunit alpha q)
- HBEGF (heparin binding EGF like growth factor)
- ICAM1 (intercellular adhesion molecule 1)
- IL1B (interleukin 1 beta)
- IL6 (interleukin 6)
- IRAK1 (interleukin 1 receptor associated kinase 1)
- IRAK4 (interleukin 1 receptor associated kinase 4)
- ITPR1 (inositol 1,4,5-trisphosphate receptor type 1)
- JAK2 (Janus kinase 2)
- JUN (Jun proto-oncogene, AP-1 transcription factor subunit)
- KNG1 (kininogen 1)
- MAP2K1 (mitogen-activated protein kinase kinase 1)
- MAP2K2 (mitogen-activated protein kinase kinase 2)
- MAPK1 (mitogen-activated protein kinase 1)
- MAPK3 (mitogen-activated protein kinase 3)
- MYD88 (MYD88 innate immune signal transduction adaptor)
- NFKBIA (NFKB inhibitor alpha)
- OCLN (occludin)
- PDPK1 (3-phosphoinositide dependent protein kinase 1)
- PLCB1 (phospholipase C beta 1)
- PLCB3 (phospholipase C beta 3)
- PRKCA (protein kinase C alpha)
- PROC (protein C, inactivator of coagulation factors Va and VIIIa)
- PROCR (protein C receptor)
- PROS1 (protein S)
- RAF1 (Raf-1 proto-oncogene, serine/threonine kinase)
- RASGRF1 (Ras protein specific guanine nucleotide releasing factor 1)
- RASGRP1 (RAS guanyl releasing protein 1)
- SRC (SRC proto-oncogene, non-receptor tyrosine kinase)
- STAT1 (signal transducer and activator of transcription 1)
- STAT3 (signal transducer and activator of transcription 3)
- TFPI (tissue factor pathway inhibitor)
- TLR4 (toll like receptor 4)
- TNF (tumor necrosis factor)
- TRAF6 (TNF receptor associated factor 6)
- TYK2 (tyrosine kinase 2)
- VCAM1 (vascular cell adhesion molecule 1)
- VEGFA (vascular endothelial growth factor A)
- YBX1 (Y-box binding protein 1)
